microRNA set: sucrose catabolic process (GO:0005987)
Species: Homo sapiens
Database: miEAA, GO Annotations indirect mature

microRNAs (1):
hsa-miR-26b-5p
